obsessive compulsive disorder
Homo sapiens, Harmonizome dataset GAD Gene-Disease Associations

An anxiety disorder characterized by recurrent, persistent obsessions or compulsions. Obsessions are the intrusive ideas, thoughts, or images that are experienced as senseless or repugnant. Compulsions are repetitive and seemingly purposeful behavior which the individual generally recognizes as senseless and from which the individual does not derive pleasure although it may provide a release from tension. (Experimental Factor Ontology, EFO_0004242)

Set type: disease
Association: gene-disease associations curated from genetic association studies
Measurement: genetic association by data aggregation from genome-wide association and other genetic association studies

Genes (15):
- BDNF (brain derived neurotrophic factor)
- COMT (catechol-O-methyltransferase)
- DRD4 (dopamine receptor D4)
- GRIK2 (glutamate ionotropic receptor kainate type subunit 2)
- GRIK3 (glutamate ionotropic receptor kainate type subunit 3)
- GRIN2B (glutamate ionotropic receptor NMDA type subunit 2B)
- HTR1B (5-hydroxytryptamine receptor 1B)
- HTR1D (5-hydroxytryptamine receptor 1D)
- HTR2A (5-hydroxytryptamine receptor 2A)
- MAOA (monoamine oxidase A)
- NTRK3 (neurotrophic receptor tyrosine kinase 3)
- SLC1A1 (solute carrier family 1 member 1)
- SLC6A3 (solute carrier family 6 member 3)
- SLC6A4 (solute carrier family 6 member 4)
- TNF (tumor necrosis factor)
